Organism: Homo sapiens
Source: Enrichr library Jensen DISEASES Experimental 2025
Set type: genes associated with a disease
Resource: http://diseases.jensenlab.org/

Genes (125):
- BSND (barttin CLCNK type accessory subunit beta)
- IL6R (interleukin 6 receptor)
- ADAMTS8 (ADAM metallopeptidase with thrombospondin type 1 motif 8)
- CLPTM1 (CLPTM1 regulator of GABA type A receptor forward trafficking)
- MYO1A (myosin IA)
- LRP1 (LDL receptor related protein 1)
- FBN1 (fibrillin 1)
- GNG2 (G protein subunit gamma 2)
- ALPL (alkaline phosphatase, biomineralization associated)
- STEAP1B (STEAP family member 1B)
- TTLL11 (tubulin tyrosine ligase like 11)
- APOA5 (apolipoprotein A5)
- HS1BP3 (HCLS1 binding protein 3)
- LIPA (lipase A, lysosomal acid type)
- SPATA25 (spermatogenesis associated 25)
- BCAM (basal cell adhesion molecule (Lutheran blood group))
- FADS2 (fatty acid desaturase 2)
- TPD52L2 (TPD52 like 2)
- NEMP1 (nuclear envelope integral membrane protein 1)
- NXPH4 (neurexophilin 4)
- USP10 (ubiquitin specific peptidase 10)
- MBP (myelin basic protein)
- TNNC2 (troponin C2, fast skeletal type)
- DAB2IP (DAB2 interacting protein)
- PSRC1 (proline and serine rich coiled-coil 1)
- TDRD10 (tudor domain containing 10)
- LDAH (lipid droplet associated hydrolase)
- CHRNA5 (cholinergic receptor nicotinic alpha 5 subunit)
- CELSR2 (cadherin EGF LAG seven-pass G-type receptor 2)
- SARS1 (seryl-tRNA synthetase 1)
- APOC4 (apolipoprotein C4)
- BUD13 (BUD13 spliceosome associated protein)
- APOC1 (apolipoprotein C1)
- NBPF3 (NBPF member 3)
- SHE (Src homology 2 domain containing E)
- GALR1 (galanin receptor 1)
- FADS1 (fatty acid desaturase 1)
- KANK2 (KN motif and ankyrin repeat domains 2)
- CRISPLD2 (cysteine rich secretory protein LCCL domain containing 2)
- APOA1 (apolipoprotein A1)
- MMP9 (matrix metallopeptidase 9)
- CHRNA3 (cholinergic receptor nicotinic alpha 3 subunit)
- SHMT2 (serine hydroxymethyltransferase 2)
- CH25H (cholesterol 25-hydroxylase)
- PCSK9 (proprotein convertase subtilisin/kexin type 9)
- PLTP (phospholipid transfer protein)
- SMARCA4 (SWI/SNF related BAF chromatin remodeling complex subunit ATPase 4)
- ACOT8 (acyl-CoA thioesterase 8)
- CHRNB4 (cholinergic receptor nicotinic beta 4 subunit)
- ZDHHC7 (zDHHC palmitoyltransferase 7)
- ZPR1 (ZPR1 zinc finger)
- DMRTA1 (DMRT like family A1)
- PCIF1 (phosphorylated CTD interacting factor 1)
- SORT1 (sortilin 1)
- FEN1 (flap structure-specific endonuclease 1)
- ZNF236 (zinc finger protein 236)
- PLPPR4 (phospholipid phosphatase related 4)
- IBSP (integrin binding sialoprotein)
- CTSA (cathepsin A)
- UCKL1 (uridine-cytidine kinase 1 like 1)
- ZBTB44 (zinc finger and BTB domain containing 44)
- NAB2 (NGFI-A binding protein 2)
- PLG (plasminogen)
- NEURL2 (neuralized E3 ubiquitin protein ligase 2)
- NECTIN2 (nectin cell adhesion molecule 2)
- CPNE5 (copine 5)
- ANKRD44 (ankyrin repeat domain 44)
- GDF7 (growth differentiation factor 7)
- SLC12A5 (solute carrier family 12 member 5)
- FADS3 (fatty acid desaturase 3)
- DAGLA (diacylglycerol lipase alpha)
- CDKN1A (cyclin dependent kinase inhibitor 1A)
- CEP152 (centrosomal protein 152)
- TOMM7 (translocase of outer mitochondrial membrane 7)
- TCF7L2 (transcription factor 7 like 2)
- APOC3 (apolipoprotein C3)
- SPC24 (SPC24 component of NDC80 kinetochore complex)
- RAB44 (RAB44, member RAS oncogene family)
- CDKN2A (cyclin dependent kinase inhibitor 2A)
- LRRTM3 (leucine rich repeat transmembrane neuronal 3)
- TOMM40 (translocase of outer mitochondrial membrane 40)
- SLMAP (sarcolemma associated protein)
- FRMD6 (FERM domain containing 6)
- SMYD2 (SET and MYND domain containing 2)
- MYRF (myelin regulatory factor)
- SNX21 (sorting nexin family member 21)
- HYKK (hydroxylysine kinase)
- APOE (apolipoprotein E)
- SRSF3 (serine and arginine rich splicing factor 3)
- PALMD (palmdelphin)
- ERG (ETS transcription factor ERG)
- DNAJC5 (DnaJ heat shock protein family (Hsp40) member C5)
- FLNB (filamin B)
- SIK3 (SIK family kinase 3)
- CTNNA3 (catenin alpha 3)
- TMEM61 (transmembrane protein 61)
- TRIB1 (tribbles pseudokinase 1)
- UBE2Q1 (ubiquitin conjugating enzyme E2 Q1)
- IL6 (interleukin 6)
- IFIT2 (interferon induced protein with tetratricopeptide repeats 2)
- RAP1GAP (RAP1 GTPase activating protein)
- ZNF335 (zinc finger protein 335)
- MYBPHL (myosin binding protein H like)
- USP24 (ubiquitin specific peptidase 24)
- IREB2 (iron responsive element binding protein 2)
- LPA (lipoprotein(a))
- COXFA4L2 (cytochrome c oxidase hypoxia associated subunit FA4L2)
- PSMA4 (proteasome 20S subunit alpha 4)
- ZSWIM1 (zinc finger SWIM-type containing 1)
- CDKN2B (cyclin dependent kinase inhibitor 2B)
- APOC2 (apolipoprotein C2)
- ADAMTS15 (ADAM metallopeptidase with thrombospondin type 1 motif 15)
- DUT (deoxyuridine triphosphatase)
- SF3B1 (splicing factor 3b subunit 1)
- ABHD16B (abhydrolase domain containing 16B)
- LDLR (low density lipoprotein receptor)
- APOA4 (apolipoprotein A4)
- MEPE (matrix extracellular phosphoglycoprotein)
- TMEM258 (transmembrane protein 258)
- RAB3IL1 (RAB3A interacting protein like 1)
- ZSWIM3 (zinc finger SWIM-type containing 3)
- STAT6 (signal transducer and activator of transcription 6)
- IFIT3 (interferon induced protein with tetratricopeptide repeats 3)
- ZBTB46 (zinc finger and BTB domain containing 46)
- RELB (RELB proto-oncogene, NF-kB subunit)

Gene list: AORTIC DISEASE
